Cell type: Dendritic cells, Gastrocnemius muscle
Species: Mus musculus
Database: singleCellBase
Papers: Neutrophils promote tumor resistance to radiation therapy
Tissue: Gastrocnemius muscle

Markers, PMID 31462499 (3):
- Ccl17 (C-C motif chemokine ligand 17)
- Ccl22 (C-C motif chemokine ligand 22)
- Ccr7 (C-C motif chemokine receptor 7)
